Organism: Homo sapiens
Source: ChEA3 tissue library, muscle
Content: genes co-expressed with the factor in samples of this tissue

Co-expressed genes (300):
ZNF347, SLC35E3, LRRC57, RP11-307A17.2, ZNF493, SSTR2, KIR3DX1, MTO1, ZNF793, HYKK, ZNF26, FAM221A, HINFP, RP11-111M22.2, ZNF891, CA5A, RPS6KA5, ZNF713, SLC27A5, ZNF429, CCDC30, C2orf81, RP11-124L9.2, NPFFR1, HELB,
ZNF562, SLFN12L, RPAP2, NOPCHAP1, MCF2L2, PDE6A, C12orf76, ZNF445, SPATA6L, SPN, TSPAN10, ZNF527, ZC3H12D, ATP9B, C4BPB, IKZF3, UGT1A1, SHPRH, CATSPER2, OLA1P3, POU5F2, ZBTB8B, RP11-226E21.4, WHAMMP3, TCF23,
ERVW-1, SLC14A2, TMEM236, SCART1, PPP5D1P, OR7D2, HCAR1, TMEM192, DISP2, CYP3A5, ADAMTSL3, RP5-1000K24.2, FAM227A, AKR1B15, AC008072.1, FRK, CCDC125, LCLAT1, ZNF674, ITK, GALR1, FAM228B, TPH2, KIF6, LINC02898,
SACK1F, RP11-47I22.4, NIBAN3, ZNF665, CTCFL, ZNF382, RP11-10O17.1, RP11-455G16.1, TSLIG3C, CTD-2554C21.2, MTRFR, ZNF519, NWD1, PEX26, NANOG, GSTO2, ZFP14, FAM241A, CLN5, PLEKHD1, KLRD1, CYB5R5, KLF8, ZNF101, LRRC74B,
EFCAB3, ACBD7, INO80C, CYP4F8, RASEF, ZNF383, HLA-DQA1, ANXA13, ATXN3, ZNF471, ADGRF1, ZKSCAN3, FSIP2, ZNF670-ZNF695, WDPCP, CDKL5, TCAF2, GPALPP1, RP11-386I23.1, RP11-169L17.3, FAM47E, TEX9, HTRA4, KIAA1328, INTU,
GABPB2, SFXN2, GLB1L3, ZNF37A, PLPP2, RDH16, CHST12, ZDHHC15, KYNU, CEP43, EYS, ALG11, CASP10, AL023806.1, ANKLE1, RBM28, SFT2D2, FMO5, LY9, CAPS, DLEU1, RP11-536C10.3, GFI1B, UNC80, ZNF200,
PDE12, RP11-9J18.1, C12orf60, CYB5R4, ZNF780A, KPNA5, RP1-76C18.1, ZNF483, HSD17B2, CFAP69, ADAM32, KIAA2012, ZNF788P, ORC4, RILPL2, ZBTB25, ZNF431, SULT1B1, RP11-74M13.4, SH2D3A, ZNF430, SZT2, CATSPERG, RNF125, CRYBB2P1,
SHC4, ACSM2A, FRRS1L, ZSCAN30, C2orf92, FBXO15, NCMAP, STK33, C15orf40, SLC6A20, TMC2, PGBD2, IYD, ZNF440, PCDHA4, APOL4, SPP2, MRPS17P1, CCDC122, LRRTM4, FGF13, IGFL4, WHAMMP2, PARP15, B4GALNT2,
C4orf36, TMEM212, EPPIN, ODF2L, KLHL6, ARHGAP15, AC073065.3, CA5B, SPEF2, ASB3, OPHN1, SMAD2, TIGD1, ZC3H11D, TOGARAM2, ZNF37BP, POC1B, ALPK1, MIPOL1, DPY19L2P2, MARVELD3, ZNF480, REL, CCDC144A, GYG2P1,
ASTN2, ZNF225, ADH4, HTN3, FCRL5, MACROD2, SIGLEC10, CCDC144BP, ZNF426, ANKRD36BP2, SIGLEC8, CTC-281F24.3, HLA-L, CSPG4P12, DNAAF1, PATE4, WTIP, SLC37A2, NEDD4, NXNL2, CFAP221, ZNF549, RP11-646I6.3, ZNF280D, CCR4,
GPR82, RP11-749H20.3, CLEC2D, METTL8, LAIR1, SCIN, REDIC1, ZNF675, DELEC1, SPIB, RP11-484L7.2, BCL2L14, SULT1C5P, RP11-153M7.3, GOLGA2P5, ZNF791, CHP2, GOLGA8R, ZNF70, PXMP4, NPAP1, IDO2, CCDC171, ZNF470, PAAF1,
XRCC2, BLOC1S6, CCDC148, FTO, SLC26A8, SRD5A1, SLC22A25, GLIPR1L2, FOXL2NB, RP11-286N22.8, ZNF585A, TTC34, HERC2P8, EFHC1, BORCS8, ZNF546, AP3B2, MYO15A, HERC2P5, LILRA2, RP11-153I24.5, KCNB1, MPLKIP, RP11-44F14.1, POU2AF1

Transcription factor: ZNF506 (zinc finger protein 506)
